Transcription factor: NPAS1 (neuronal PAS domain protein 1)
Species: Homo sapiens
Database: ChEA3, ARCHS4 co-expression library
Content: the 300 genes whose expression follows the factor's most closely across public RNA-seq samples

Co-expressed genes (300):
CXCL14, SRM, UBE2M, FBXL19, CDT1, MAZ, HES4, ATAD3A, CPNE6, NCLN, UBE2S, ZMYND19, HOXD13, SNAPC4, GALNTL6, RPS2, ZNF768, CPLX3, MRPL12, PKN3, ZNF598, LMNB2, CDKN2A, SCARF2, ZNF703,
CHRM1, RNF187, TRIM28, RANGAP1, MRPS34, HMX1, MYBBP1A, SGTA, LRP3, CCDC106, MBD3, CHCHD10, VARS1, MLST8, MTA1, CDK16, POLRMT, SNRPA, NACC1, NAA10, EIF5A, RAC3, LONP1, PDXP, SYDE1,
CSNK1E, B4GALT2, SCAF1, NELFB, SF3A2, AKT1S1, PPP5C, EEF2, SLC33A2, SLC25A10, WDR5, NME4, KLF16, IRF2BP1, MYBL2, FKBP10, PES1, TMEM130, NT5DC2, NOC2L, SH3GL1, TRIP6, C1QBP, ZNF282, PRMT1,
TRAP1, ZNF503, BTBD2, RECQL4, WDR18, PYCR1, DDX54, THOP1, PPP1R14B, UBALD1, RUVBL2, STUB1, CARM1, KIF7, PRRC2A, SYNGR3, TELO2, CHERP, RPL8, SENP3, RPS15, POLD1, RBM42, RNF40, RNF126,
KLC2, SLC4A2, GIPC1, PKMYT1, NT5C3B, CDC42EP1, FBRSL1, PRKCSH, LSM4, MZT2B, PIK3R2, GADD45GIP1, SLC25A1, ENTREP3, STRN4, BOP1, HSPBP1, DAPK3, UBA1, NRSN2, BSG, PPFIA3, DVL1, DHX30, FOXD1,
RPL35, RIMS4, KDELR1, ARMC6, HMGN1P26, PPP2R1A, ERCC2, ERF, AHCY, E2F1, SMARCB1, TTLL12, GAL, MIF, PTDSS2, U2AF2, CDC25A, INTS1, PGP, ACOT7, H2AX, NPM3, IRAK1, PELP1, ZNF358,
PRPF19, MFGE8, CCDC124, PCP4L1, HNRNPAB, PTOV1, AURKAIP1, RPL7A, ZDHHC8, EMD, NR2F6, DNPH1, MLF2, NME2, MRPS2, MAP2K2, DBN1, ASIC2, TCOF1, CKB, POLD2, LRFN4, CLUH, REEP2, SCRIB,
CHAF1A, TMUB1, SLC1A5, TBX1, ENTR1, AP2S1, OR6V1, PSMD3, PODXL2, MRPS12, USP5, P3H3, CEP170B, ATP13A2, RANBP1, BCL2L12, PPP1R26, ARFGAP1, DUS1L, MRPL41, ZNF512B, MRPS26, ISL2, GPSM1, DAZAP1,
NDUFB10, HMGA1, CENPB, SNRPB, RARRES2P10, LZTS2, SOX12, NLGN2, PRELID1, HCFC1, ESPNL, PHGDH, RAVER1, AP2M1, PGAM1, NAT14, USP11, RAET1M, CHPF, TSPYL4, PTPRU, FOXC1, PIN1, RPP25, TUBB2A,
MRPL23, ILF3, ZNF787, ZC3H7B, VPS4A, PUSL1, MRPL4, INO80E, POP7, DHX37, FNDC10, ISOC2, NPDC1, POLR2E, OR14K1, CALB2, TMEM201, SMG5, CDC37, STK11, ALYREF, ZNF205, RPL18, MPPED1, TRAF7,
CTXN1, SERPINH1, DIPK1B, CCDC86, CAD, GANAB, ISYNA1, STIP1, ARHGDIA, INCENP, PTMS, RPS2P5, HOXA11, MRPL28, LOC102724560, TUFM, CCT7, IPO4, PRPS1, CDC34, MCRIP1, SMARCA4, FARSA, PHB2, CHTF18,
YDJC, ADRM1, NCAPH2, RRP1, RPUSD1, SMO, SLC25A22, PTPA, SAMD11, VSTM2A, CBARP, PSMD8, LLGL1, EIF3C, EIF4EBP1, CTU1, ECI1, ADGRL1, FKBP4, PRR12, RABL6, GPR176, KLHL17, ICMT, DCTN1
